Organism: Homo sapiens
Source: Enrichr library Rummagene transcription factors
Set type: gene sets mined from supplementary tables of open-access papers
Resource: https://rummagene.com/

Genes (10):
ABL1, ACTB, ADRA2B, FXYD2, FYN, GRIN2D, ITPR2, PLCB3, PLCB4, PRKCB

Gene set: PMC3102637-1471-2105-12-99-S2.XLSX-11 Sigpathways In AA P 0 001-Unnamed 50 TEAD1
Study: PMC3102637
